# UFM1 activating enzyme activity

Organism: Bos taurus
Source: Gene Ontology annotations
Aspect: molecular function
Evidence codes: IBA biological aspect of ancestor; IEA electronic annotation; ISS sequence or structural similarity

Catalysis of the activation of the small ubiquitin-related modifier UFM1, through the formation of an ATP-dependent high-energy thiolester bond.

Genes annotated directly (1):
- UBA5 (ubiquitin like modifier activating enzyme 5): enables, IEA; ISS; IBA

Identifier: GO:0071566
Parent terms: is a ubiquitin-like modifier activating enzyme activity
